Organism: Xenopus tropicalis
Source: Gene Ontology annotations
Aspect: biological process
Evidence codes: IEA electronic annotation

Genes annotated directly: acts upstream of or within, IEA (4):
htr1a, htr1b, htr1d, htr2b

Further genes annotated to more specific terms (6):
- agrp (agouti related neuropeptide)
- cfap20 (cilia and flagella associated protein 20)
- insl5 (insulin like 5)
- mc4r (melanocortin 4 receptor)
- parp1 (poly(ADP-ribose) polymerase 1)
- qrfp (pyroglutamylated RFamide peptide)

GO term: regulation of behavior
Any process that modulates the frequency, rate or extent of behavior, the internally coordinated responses (actions or inactions) of whole living organisms (individuals or groups) to internal or external stimuli.
Identifier: GO:0050795
Synonyms: regulation of behaviour
Parent terms: is a regulation of multicellular organismal process
Regulates: regulates behavior
Child terms with annotated genes: regulation of circadian sleep/wake cycle (1); positive regulation of behavior (3); regulation of feeding behavior (5)
